hair plate of prothoracic trochanter
Drosophila melanogaster, Alliance of Genome Resources curated wild-type expression

Hair plate found on the trochanter of the adult prothoracic leg.

Identifier: FBbt:00100306
Parent terms: is a hair plate of trochanter; is a prothoracic leg hair plate; part of prothoracic trochanter

Genes expressed here (1):
- smid (smallminded): (adult stage, in situ reporter) PMID:8788252
